L27 domain binding
Canis lupus familiaris, Gene Ontology annotations

Binding to a L27 domain of a protein. L27 is composed of conserved negatively charged amino acids and a conserved aromatic amino acid. L27 domains can assemble proteins involved in signaling and establishment and maintenance of cell polarity into complexes by interacting in a heterodimeric manner.

Identifier: GO:0097016
Parent terms: is a protein domain specific binding
Aspect: molecular function
Evidence codes: IEA electronic annotation

Genes annotated directly (2):
- DLG1 (discs large MAGUK scaffold protein 1): enables, IEA
- LIN7A (lin-7 homolog A, crumbs cell polarity complex component): enables, IEA
